# protein localization to cell junction (GO:1902414)

Organism: Homo sapiens
Source: miEAA, GO Annotations indirect mature

microRNAs (191):
hsa-miR-1-3p, hsa-miR-10b-3p, hsa-miR-1224-3p, hsa-miR-1228-3p, hsa-miR-1260a, hsa-miR-1260b, hsa-miR-1281, hsa-miR-129-5p, hsa-miR-1292-3p, hsa-miR-1294, hsa-miR-1297, hsa-miR-1304-5p, hsa-miR-130b-3p, hsa-miR-1324, hsa-miR-133a-5p, hsa-miR-1343-5p, hsa-miR-138-5p, hsa-miR-142-5p, hsa-miR-149-3p, hsa-miR-150-5p, hsa-miR-155-5p, hsa-miR-1827, hsa-miR-185-3p, hsa-miR-188-3p, hsa-miR-188-5p,
hsa-miR-1910-3p, hsa-miR-1915-3p, hsa-miR-1976, hsa-miR-199a-5p, hsa-miR-19a-3p, hsa-miR-19b-3p, hsa-miR-200b-3p, hsa-miR-21-5p, hsa-miR-218-5p, hsa-miR-24-3p, hsa-miR-2467-3p, hsa-miR-2682-5p, hsa-miR-26a-5p, hsa-miR-26b-5p, hsa-miR-30b-5p, hsa-miR-3150a-3p, hsa-miR-3156-3p, hsa-miR-3166, hsa-miR-3175, hsa-miR-3184-5p, hsa-miR-32-3p, hsa-miR-33a-5p, hsa-miR-33b-5p, hsa-miR-342-3p, hsa-miR-34b-5p,
hsa-miR-3612, hsa-miR-3680-3p, hsa-miR-377-5p, hsa-miR-3915, hsa-miR-3928-3p, hsa-miR-3929, hsa-miR-3934-5p, hsa-miR-423-5p, hsa-miR-4252, hsa-miR-4257, hsa-miR-4279, hsa-miR-4282, hsa-miR-4284, hsa-miR-4299, hsa-miR-4316, hsa-miR-4423-3p, hsa-miR-4465, hsa-miR-4478, hsa-miR-4485-5p, hsa-miR-4492, hsa-miR-4496, hsa-miR-4498, hsa-miR-449c-5p, hsa-miR-4505, hsa-miR-450b-5p,
hsa-miR-4537, hsa-miR-455-3p, hsa-miR-4649-3p, hsa-miR-4667-5p, hsa-miR-4695-5p, hsa-miR-4700-5p, hsa-miR-4706, hsa-miR-4722-3p, hsa-miR-4722-5p, hsa-miR-4726-3p, hsa-miR-4728-3p, hsa-miR-4728-5p, hsa-miR-4731-5p, hsa-miR-4749-5p, hsa-miR-4755-3p, hsa-miR-4768-3p, hsa-miR-4780, hsa-miR-4793-3p, hsa-miR-485-5p, hsa-miR-498-5p, hsa-miR-5001-5p, hsa-miR-5008-5p, hsa-miR-507, hsa-miR-508-5p, hsa-miR-5089-5p,
hsa-miR-545-5p, hsa-miR-548a-5p, hsa-miR-548ab, hsa-miR-548ad-5p, hsa-miR-548ae-5p, hsa-miR-548ak, hsa-miR-548am-5p, hsa-miR-548ap-5p, hsa-miR-548aq-5p, hsa-miR-548ar-5p, hsa-miR-548as-5p, hsa-miR-548au-5p, hsa-miR-548av-5p, hsa-miR-548ay-5p, hsa-miR-548b-5p, hsa-miR-548bb-5p, hsa-miR-548c-5p, hsa-miR-548d-5p, hsa-miR-548h-5p, hsa-miR-548i, hsa-miR-548j-5p, hsa-miR-548k, hsa-miR-548l, hsa-miR-548o-5p, hsa-miR-548w,
hsa-miR-548y, hsa-miR-552-3p, hsa-miR-557, hsa-miR-559, hsa-miR-5590-3p, hsa-miR-562, hsa-miR-5687, hsa-miR-5697, hsa-miR-5787, hsa-miR-6085, hsa-miR-6086, hsa-miR-6089, hsa-miR-6131, hsa-miR-615-3p, hsa-miR-619-5p, hsa-miR-623, hsa-miR-6499-3p, hsa-miR-650, hsa-miR-6504-3p, hsa-miR-6506-5p, hsa-miR-6511a-5p, hsa-miR-6513-3p, hsa-miR-6516-5p, hsa-miR-661, hsa-miR-665,
hsa-miR-6727-3p, hsa-miR-6747-3p, hsa-miR-6763-5p, hsa-miR-6764-5p, hsa-miR-6765-5p, hsa-miR-6777-5p, hsa-miR-6778-3p, hsa-miR-6779-5p, hsa-miR-6780b-3p, hsa-miR-6785-5p, hsa-miR-6808-5p, hsa-miR-6813-5p, hsa-miR-6814-5p, hsa-miR-6821-5p, hsa-miR-6825-5p, hsa-miR-6840-3p, hsa-miR-6858-5p, hsa-miR-6866-3p, hsa-miR-6883-5p, hsa-miR-6884-5p, hsa-miR-6889-5p, hsa-miR-6893-5p, hsa-miR-7106-5p, hsa-miR-7151-3p, hsa-miR-7160-5p,
hsa-miR-744-5p, hsa-miR-762, hsa-miR-765, hsa-miR-7703, hsa-miR-7977, hsa-miR-8054, hsa-miR-8062, hsa-miR-8066, hsa-miR-8084, hsa-miR-8089, hsa-miR-888-5p, hsa-miR-93-5p, hsa-miR-933, hsa-miR-939-5p, hsa-miR-940, hsa-miR-98-5p
